PIN1 (peptidylprolyl cis/trans isomerase, NIMA-interacting 1)
Homo sapiens, ChEA3 tissue library, retina

Content: genes co-expressed with the factor in samples of this tissue

Co-expressed genes (300):
STUB1 YJU2 DCXR UQCRQ NDUFB10 AURKAIP1 ZNF771 UQCR11 NDUFAB1 ZNF787 ROMO1 SCAND1 HMOX2 COPS9 CHCHD2 ARL2 TBCB MZT2B RPS19BP1 SPAG7 C1orf122 DEDD2 SMIM29 FBXL15 MRPL41
MOB2 MRPS7 COX5B NDUFS8 TMEM160 UBE2M ATP5IF1 MTLN RNF187 ABHD8 SDHAF1 NUDC TLE5 NAA38 HSPBP1 TMEM11 COX4I1 POLR2I GET4 GOT1 SURF2 PAM16 GADD45GIP1 RPS15 RHOT2
BORCS6 RANGRF ATP6V0C ATP6V0B IFI27L2 NDUFA11 NDUFS6 INAFM1 CCR10 ANTKMT RABAC1 UQCC3 NDUFB9 ATP5F1D CLTB PRKAR1B CLMB RTL8C FAU COPS7A NDUFB7 PCSK1N PARD6A MEA1 POLE4
DOHH EDF1 CLTA BID TUSC2 HAGH TCEA2 ACOT7 HAGHL WDR83 LIN7B C19orf25 MRPL20 DDRGK1 NCDN TFPT RAB4B PEX16 BAD SLC25A22 PMM1 NUDT16L1 ACD CHMP6 NDUFV2
ZNF574 FXR2 SART1 OXLD1 MRPL43 DPP3 NDUFB6 ZNF653 LENG1 NDUFS7 CALY NME1-NME2 TSR3 CDC37 NME1 MAPK8IP3 ASPDH KLC2 CD99L2 ACTR1B CISD3 RBM42 COX17 MRPS26 ROGDI
EVI5L MARCHF2 FBXL16 ALKBH7 BCKDHA TIMM17B CHCHD10 ATP5ME RALY VDAC1 CCDC124 EIPR1 COX5A ZFYVE27 RANBP3 STRA13 BLOC1S1 NME3 PDAP1 SELENOO TRAPPC5 MLST8 SMIM45 DDT DYNLRB1
TRMT112 VPS4A PARK7 PVALB MICOS13 REX1BD MPP1 SPSB3 MRPL55 METTL26 CAMK2N2 SLC45A1 PINK1 MRPL28 NDUFAF3 CUEDC1 AIP PRDX2 HIRIP3 NPDC1 RIPOR1 ARMC6 PSMB3 CEND1 UBXN11
WDR54 SNCB NR2F6 ATP13A2 LDOC1 GP1BB WDR18 MESP1 SYNGR3 VPS25 BACC1 SYS1-DBNDD2 PPP1R7 KLF16 PDXP TCEAL6 ECE2 NEDD8 FLYWCH2 CEP170B IDH3G UBAC1 COMTD1 CNP NAT14
NICOL1 PSMC5 UBALD1 B4GAT1 NDUFA2 COPS6 PRRT1 ATG4D GET3 ACHE RTF2 ANKRD34A NT5C LSM4 AMACR RAB3A NAPA TIMM13 BCAN LHPP C15orf61 GRINA RHBDL1 MRPL34 C1QL1
COX14 TRBC2 ZER1 CPLX1 TMEM203 SLC25A6 GPS2 OAZ1 ANKRD54 ARFIP2 ADRB1 COA3 TRIR TACO1 CFAP20 PPP1R16A NOSIP B3GAT3 PIAS4 FBRS ELOB DBP TGFBR3L PANX2 AK1
RUVBL2 CHMP2A ZNF385A CDC34 BLVRA RAP1GAP2 PPDPF ATP5PF PGP CLEC2L STX1B MRPL54 ZFYVE28 POLR2J ARL6IP4 RTN2 NUDCD3 BTBD2 NDUFB3 LSM1 DCTN1 E4F1 DPM3 NECAB3 CDIP1
IFI6 LKAAEAR1 NOP53 SCN1B PMVK OTUB1 RASGRF1 VPS37C ZNF467 SGTA C19orf81 NOC2LP1 GNG13 RP11-542C16.2 MARCHF9 DHPS RTBDN PPP5C CFC1 PSMB6 NR1D1 BSCL2 IDH3B CCNQ PPP2R1A
